viral RNA genome packaging
Mus musculus, Gene Ontology annotations

The packaging of viral RNA (single-stranded or double-stranded) into a nucleocapsid.

Identifier: GO:0019074
Parent terms: is a viral genome packaging
Aspect: biological process
Evidence codes: IEA electronic annotation; ISO sequence orthology

Genes annotated directly (2):
- Pcx (pyruvate carboxylase): involved in, ISO
- Ddx6 (DEAD-box helicase 6): involved in, IEA; ISO
